autosomal dominant neurodevelopmental disorder with or without hyperkinetic movements and seizures
Mus musculus, Alliance of Genome Resources disease annotations

An autosomal dominant intellectual developmental disorder characterized by profound developmental delay, severe intellectual disability with absent speech, muscular hypotonia, and a hyperkinetic movement disorder that has material basis in an autosomal dominant mutation of the GRIN1 gene on chromosome 9q34.3.

Identifier: DOID:0070038
Synonyms: autosomal dominant intellectual developmental disorder 8; autosomal dominant mental retardation 8; autosomal dominant non-syndromic intellectual disability 8; GRIN1-related disorder; MRD8; NDHMSD
Parent terms: is a autosomal dominant intellectual developmental disorder
Evidence codes: IEA electronic annotation

Associated genes (1):
- Grin1 (glutamate receptor, ionotropic, NMDA1 (zeta 1)): implicated via orthology, IEA based on GRIN1 (Hsa)
